HID1 (Homo sapiens): relations recorded in MSigDB transcription factor motif sets

HID1 has its expression controlled by ATF3; EGR1; EGR2; EGR3; FOXA1; FOXO4; JUN; LEF1; LMO2; MYOD1; MYOG; OR5I1; REPIN1; SP1; TAL1; TCF12; TCF3; TCF4; TFAP4; XBP1.